Pathway: Positive regulators of wnt-tcf signaling pathway (WNT-TCFP)
Species: Drosophila melanogaster
Database: FlyBase signaling pathways
Identifier: FBgg0000892
Parent terms: subgroup of Wnt-tcf signaling pathway (WNT-TCF)

Members (51):
Eip63E ctrip Nulp1 nej mts ohgt mir-315 tws Oseg1 nkd IFT43 Pp1-87B hyd CG6420 Rnf146 ewg Hipk dco Usp47 Wnk Oseg4 spen Usp12-46 Ssdp gish
ebd1 Kap3 flw Usp8 dally Tnks kto CtBP CG9062 dlp rempA dx Gint3 Swim Pp1alpha-96A Klp64D sona Plc21C CycY nito trbd skd Nek2 peg hyx
Cow
